Organism: Homo sapiens
Source: Enrichr library Orphanet Augmented 2021
Set type: genes associated with a disease
Resource: http://www.orphadata.org/

Genes (101):
- AFG2A (AAA ATPase AFG2A)
- AGO3 (argonaute RISC catalytic component 3)
- ANAPC1 (anaphase promoting complex subunit 1)
- ARHGAP11B (Rho GTPase activating protein 11B)
- ASB3 (ankyrin repeat and SOCS box containing 3)
- ATAD5 (ATPase family AAA domain containing 5)
- BAZ1B (bromodomain adjacent to zinc finger domain 1B)
- BDP1 (BDP1 general transcription factor IIIB subunit)
- BMS1 (BMS1 ribosome biogenesis factor)
- BMS1P1 (BMS1 pseudogene 1)
- BPTF (bromodomain PHD finger transcription factor)
- CCAR1 (cell division cycle and apoptosis regulator 1)
- CCDC150 (coiled-coil domain containing 150)
- CDK12 (cyclin dependent kinase 12)
- CEP152 (centrosomal protein 152)
- CEP295 (centrosomal protein 295)
- CEP78 (centrosomal protein 78)
- CEP83 (centrosomal protein 83)
- CHAF1B (chromatin assembly factor 1 subunit B)
- CMSS1 (cms1 ribosomal small subunit homolog)
- COA1 (cytochrome c oxidase assembly factor 1)
- CSPG4P12 (chondroitin sulfate proteoglycan 4 pseudogene 12)
- CYB5R5 (cytochrome b5 reductase 5 (putative))
- DCAF16 (DDB1 and CUL4 associated factor 16)
- DDX19A (DEAD-box helicase 19A)
- DDX46 (DEAD-box helicase 46)
- DDX55 (DEAD-box helicase 55)
- DNAJC2 (DnaJ heat shock protein family (Hsp40) member C2)
- EXOSC2 (exosome component 2)
- FBXO22 (F-box protein 22)
- KIAA0586 (KIAA0586)
- KIAA1328 (KIAA1328)
- KNOP1 (lysine rich nucleolar protein 1)
- L2HGDH (L-2-hydroxyglutarate dehydrogenase)
- LCLAT1 (lysocardiolipin acyltransferase 1)
- MCM8 (minichromosome maintenance 8 homologous recombination repair factor)
- MDN1 (midasin AAA ATPase 1)
- MEIOC (meiosis specific with coiled-coil domain)
- METTL2B (methyltransferase 2B, tRNA N3-cytidine)
- METTL8 (methyltransferase 8, tRNA N3-cytidine)
- MMS22L (MMS22 like, DNA repair protein)
- MPHOSPH9 (M-phase phosphoprotein 9)
- MRPL42 (mitochondrial ribosomal protein L42)
- MRPS5 (mitochondrial ribosomal protein S5)
- MTBP (MDM2 binding protein)
- MTPAP (mitochondrial poly(A) polymerase)
- MTR (5-methyltetrahydrofolate-homocysteine methyltransferase)
- MTRFR (mitochondrial translation release factor in rescue)
- NAA15 (N-alpha-acetyltransferase 15, NatA auxiliary subunit)
- NAA25 (N-alpha-acetyltransferase 25, NatB auxiliary subunit)
- NCBP3 (nuclear cap binding subunit 3)
- NOL9 (nucleolar protein 9)
- NOM1 (nucleolar protein with MIF4G domain 1)
- NOPCHAP1 (NOP protein chaperone 1)
- NUP155 (nucleoporin 155)
- ORC2 (origin recognition complex subunit 2)
- ORC6 (origin recognition complex subunit 6)
- PAXIP1 (PAX interacting protein 1)
- POLR1A (RNA polymerase I subunit A)
- POLR1G (RNA polymerase I subunit G)
- POLR3A (RNA polymerase III subunit A)
- POU2F1 (POU class 2 homeobox 1)
- PRRC2C (proline rich coiled-coil 2C)
- PTCD2 (pentatricopeptide repeat domain 2)
- PUS7L (pseudouridine synthase 7 like)
- RAD54L2 (RAD54 like 2)
- RBM26 (RNA binding motif protein 26)
- RBM28 (RNA binding motif protein 28)
- RIF1 (replication timing regulatory factor 1)
- RNFT2 (ring finger protein, transmembrane 2)
- RPAP2 (RNA polymerase II associated protein 2)
- RRP15 (ribosomal RNA processing 15 homolog)
- SBNO1 (strawberry notch homolog 1)
- SHPRH (SNF2 histone linker PHD RING helicase)
- SREK1 (splicing regulatory glutamic acid and lysine rich protein 1)
- STXBP4 (syntaxin binding protein 4)
- SUZ12P1 (SUZ12 pseudogene 1)
- TCERG1 (transcription elongation regulator 1)
- TEX10 (testis expressed 10)
- THOC2 (THO complex subunit 2)
- TPR (translocated promoter region, nuclear basket protein)
- TSEN2 (tRNA splicing endonuclease subunit 2)
- TTF2 (transcription termination factor 2)
- TUBGCP4 (tubulin gamma complex component 4)
- U2SURP (U2 snRNP associated SURP domain containing)
- UBAP2 (ubiquitin associated protein 2)
- UTP20 (UTP20 small subunit processome component)
- WDR12 (WD repeat domain 12)
- XRCC2 (X-ray repair cross complementing 2)
- ZC3H14 (zinc finger CCCH-type containing 14)
- ZC3H8 (zinc finger CCCH-type containing 8)
- ZGRF1 (zinc finger GRF-type containing 1)
- ZNF121 (zinc finger protein 121)
- ZNF37A (zinc finger protein 37A)
- ZNF519 (zinc finger protein 519)
- ZNF562 (zinc finger protein 562)
- ZNF621 (zinc finger protein 621)
- ZNF70 (zinc finger protein 70)
- ZNF714 (zinc finger protein 714)
- ZNF891 (zinc finger protein 891)
- ZRANB3 (zinc finger RANBP2-type containing 3)

Set: ANE syndrome ORPHA:157954
